HLE
Homo sapiens, Harmonizome dataset COSMIC Cell Line Gene CNV Profiles

Human lens epithelial cell line. (BRENDA Tissue and Enzyme Source Ontology, BTO_0003072)

Set type: cell line
Association: gene-cell line associations by copy number variation of gene across cell lines
Measurement: copy number variation by microarray

High copy number (283):
NUP93, MT1G, MT1A, MT1B, MMP2, CIAPIN1, CCL17, POLR2C, GNAO1-AS1, ADGRG1, LOC344967, NUDT21, IRX5, IRX6, SLC12A3, MT1F, MT1E, ARL2BP, NSUN7, RSPRY1, CCL22, MT1DP, MT4, MT2A, AMFR,
MT1X, MT1L, MT1M, SALL1, MIR138-2, BBS2, MT1H, COQ9, HERPUD1, KATNB1, CPNE2, ADGRG3, LOC283856, MT1JP, CRNDE, CAPNS2, CES5A, PSME3IP1, PLLP, GNAO1, MT3, DRC7, LPCAT2, CX3CL1, ADGRG5,
MT1IP, CHRNA9, RHOH, MIR4802, OGFOD1, DOK4, CCDC102A, MIR3935, N4BP2, LINC00920, METRNL, ENDOV, CD7, SLC26A11, WDR45B, HEXD, RNF213, SLC6A2, CARD14, GAA, IRX3, CDH5, SGSH, OGFOD3, FN3K,
TBCD, ARL16, RAB40B, CYBC1, LOC100294362, TEX19, QTGAL, FN3KRP, SECTM1, CES1P2, NARF, EIF4A3, UTS2R, BEAN1, MIR4730, CCDC40, CCDC137, CBX8, MIR4740, NPLOC4, BAHCC1, MIR4739, MIR3186, SLC38A10, FAAP100,
LOC100130370, LMTK1, LINC00922, TEPSIN, LINC02078, BAIAP2-DT, OXLD1, LINC00482, NDUFAF8, CBX4, CBX2, TSPAN10, PVALEF, PDE6G, MIR657, ACTG1, BAIAP2, TMEM105, FSCN2, ENPP7, MIR3065, CSNK1D, MIR338, MIR1250, TBC1D16,
CHMP6, CDH11, C1QTNF1-AS1, RBFOX3, RNA5SP411, C1QTNF1, LGALS3BP, CANT1, RPTOR, ENGASE, LINC02167, LOC100996291, SYNGR2, MIR4316, MIR636, BIRC5, AFMID, METTL23, TMC8, MFSD11, FLJ45079, PGS1, MGAT5B, TIMP2, TMC6,
CES1, DNAH17, SRSF2, IL40, TMEM235, TNRC6C, TK1, SOCS3, LOC100507351, DNAH17-AS1, ST6GALNAC1, RNF157, AANAT, MIR4738, PRPSAP1, QRICH2, SEPTIN9, ST6GALNAC2, RNF157-AS1, GALR2, SEC14L1, SPHK1, EXOC7, CYGB, UBALD2,
MXRA7, ITGB4, USP36, RHBDF2, SNHG16, SNORD1A, SNORD1B, JMJD6, SNORD1C, H3-3B, GALK1, ZACN, PRCD, CYTH1, FOXJ1, SRP68, UBE2O, MYO15B, UNC13D, MRPL38, SMIM5, RECQL5, ERLN, ACOX1, LLGL2,
SAP30BP, WBP2, FBF1, UNK, TRIM47, TRIM65, CDK3, EVPL, LOC283914, SCARNA16, CES1P1, ZNF705G, DEFB109B, MIR548I3, BRD7, SNX20, RBM47, CYLD, TOX3, LINC02911, NKD1, NOD2, LINC00919, APBB2, NLRC5,
CETP, USP17L3, FAM66E, USP17L8, MRPL12, CYB5B, WWP2, FOXK2, ZNF750, VAC14-AS1, NOB1, SLC25A10, RPGRIP1L, NFAT5, VAC14, MIR1538, NPTX1, NQO1, HGS, FTO, DEFB103A, SPAG11B, DEFB106A, DEFB4B, DEFB104B,
ZNF705B, DEFB105A, DEFB107A, CHD9, RBL2, LOC643802, AKTIP, FAM90A7, DEFB107B, FAM90A10, SPAG11A, GLG1, LOC283922, PSMD7, MLKL, CLEC18B, RFWD3, DEFB4A, ZFHX3, HCCAT5, UBE2MP1, WDR59, FA2H, LOC100506172, TRIM16,
TVP23C, TVP23C-CDRT4, CDRT4, TEKT3, PMP22, LOC146481, LOC100130700, SNORD112

Low copy number (9):
- ANPEP (alanyl aminopeptidase, membrane)
- MESP2 (mesoderm posterior bHLH transcription factor 2)
- LOC729737 (uncharacterized LOC729737)
- OR4F5 (olfactory receptor family 4 subfamily F member 5)
- OR4C11 (olfactory receptor family 4 subfamily C member 11)
- RCBTB2 (RCC1 and BTB domain containing protein 2)
- LPAR6 (lysophosphatidic acid receptor 6)
- RB1 (RB transcriptional corepressor 1)
- FFAR3 (free fatty acid receptor 3)
